Organism: Drosophila melanogaster
Source: Alliance of Genome Resources curated wild-type expression

Genes expressed here (61):
- Acp33A (Accessory gland-specific peptide 33A): (adult stage, RNA in situ) PMID:9474779
- trol (terribly reduced optic lobes): (adult stage, in situ reporter) PMID:22841645
- p24-1 (p24-related-1): (adult stage, immunohistochemistry) PMID:22554671
- Sems (Seminase): (adult stage, western) PMID:22253601
- Rab11 (Rab11): (adult stage, immunohistochemistry) PMID:18640060
- Acp63F: (adult stage, RNA in situ) PMID:9474779
- drd (drop dead): (adult stage, RNA in situ) PMID:12914675
- Acp76A: (adult stage, RNA in situ) PMID:9474779
- mfas (midline fasciclin): (adult stage, RNA in situ) PMID:15056610
- bai (baiser): (adult stage, immunohistochemistry) PMID:22554671
- Qsox2 (Quiescin sulfhydryl oxidase 2): (adult stage, RNA in situ) PMID:15056610
- CG2983 (uncharacterized protein): (adult stage, RNA in situ) PMID:18985719
- Acp36DE: (adult stage, RNA in situ) PMID:9474779
- path (pathetic): (adult stage, in situ reporter) PMID:21425087
- loj (logjam): (adult stage, immunohistochemistry) PMID:22554671
- ms(2)29F: (adult stage, in situ reporter) PMID:22543869
- bond (james bond): (adult stage, RT-PCR) PMID:26369287; (adult stage, RNA in situ) PMID:26369287; 1 more
- CG10527 (uncharacterized protein): (adult stage, immunohistochemistry) PMID:20833126
- Acp31F: (adult stage, RNA in situ) PMID:9474779
- per (period): (adult stage, in situ reporter) PMID:10842219
- lncRNA:sphinx (long non-coding RNA:sphinx): (adult stage, in situ reporter) PMID:21541324; (adult stage, RNA in situ) PMID:18508971
- Acp98AB: (adult stage, RNA in situ) PMID:9474779
- SP (Sex Peptide): (adult stage, in situ reporter) PMID:16896687
- Lgr3 (Leucine-rich repeat-containing G protein-coupled receptor 3): (adult stage, RT-PCR) PMID:25064813
- p24-2 (p24-related-2): (adult stage, immunohistochemistry) PMID:22554671
- Sry-beta (Serendipity beta): (adult stage, in situ reporter) PMID:7700229
- dlg1 (discs large 1): (adult stage, immunohistochemistry) PMID:1651169
- Tbp (TATA binding protein): (adult stage, immunohistochemistry) PMID:17823958
- CG9308 (uncharacterized protein): (adult stage, immunohistochemistry) PMID:22554671
- Trp1 (Translocation protein 1): (adult stage, northern) PMID:7957091
- CG8708 (uncharacterized protein): (adult stage, RNA in situ) PMID:18985719
- Mst57Dc (Male-specific transcript 57Dc): (adult stage, RT-PCR) PMID:10850659; (adult stage, northern) PMID:10850659
- Octbeta2R (Octopamine beta2 receptor): (adult stage, in situ reporter) PMID:25743690
- Acp26Ab: (adult stage, immunohistochemistry) PMID:2257979; (adult stage, northern) PMID:3142802
- Taf5 (TBP-associated factor 5): (adult stage, immunohistochemistry) PMID:17823958
- prd (paired): (adult stage, RNA in situ) PMID:15056610; (adult stage, in situ reporter) PMID:24514904
- tim (timeless): (adult stage, in situ reporter) PMID:10842219
- Fuca (alpha-L-fucosidase): (adult stage, RT-PCR) PMID:18556148; (adult stage, RNA in situ) PMID:18556148
- Mvl (Malvolio): (adult stage, immunohistochemistry) PMID:16651563
- EcR (Ecdysone receptor): (adult stage, immunohistochemistry) PMID:21507325
- eca (eclair): (adult stage, immunohistochemistry) PMID:22554671
- Taf9 (TBP-associated factor 9): (adult stage, immunohistochemistry) PMID:17823958
- intr (intrepid): (adult stage, RNA in situ) PMID:15056610
- puc (puckered): (adult stage, in situ reporter) PMID:12324941
- Nhe1 (Na[+]/H[+] hydrogen exchanger 1): (adult stage, immunohistochemistry) PMID:18628302
- Acp29AB: (adult stage, RNA in situ) PMID:9474779; (adult stage, western) PMID:18757944
- Rcd-1r (Rcd-1 related): (adult stage, in situ reporter) PMID:22543869; (adult stage, RT-PCR) PMID:22543869
- Acp26Aa: (adult stage, northern) PMID:3142802; (adult stage, in situ reporter) PMID:12893873; 1 more
- CG9519 (uncharacterized protein): (adult stage, RNA in situ) PMID:15056610
- CrzR (Corazonin receptor): (adult stage, in situ reporter) PMID:23197833
- shi (shibire): (adult stage, RNA in situ) PMID:1478960
- Pka-C1 (Protein kinase, cAMP-dependent, catalytic subunit 1): (adult stage, protein function) PMID:10451922
- CG18284 (uncharacterized protein): (adult stage, RNA in situ) PMID:15056610
- CG31883 (uncharacterized protein): (adult stage, RNA in situ) PMID:15056610
- Met (Methoprene-tolerant): (adult stage, in situ reporter) PMID:28522854
- coil (coilin): (adult stage, immunohistochemistry) PMID:19158395
- CG34056 (uncharacterized protein): (adult stage, RNA in situ) PMID:18985719
- Taf4 (TBP-associated factor 4): (adult stage, immunohistochemistry) PMID:17823958
- crb (crumbs): (adult stage, protein expression) PMID:28306104
- Desat1 (Desaturase 1): (adult stage, RT-PCR) PMID:19829381
- Acp53Ea: (adult stage, RNA in situ) PMID:9474779

Further genes annotated to more specific terms (8):
- sns (sticks and stones)
- dve (defective proventriculus)
- mir-iab-8 (mir-iab-8 stem loop)
- lncRNA:iab8 (long non-coding RNA:iab8)
- esg (escargot)
- Ance (Angiotensin converting enzyme)
- Abd-B (Abdominal B)
- spi (spitz)

Structure: male accessory gland
Paired distended tubular accessory gland of the male genitalia which opens into the ejaculatory duct just behind the vas deferens. It is composed of binucleate cells.
Identifier: FBbt:00004959
Synonyms: male AcGl; paragonium
Parent terms: is a male-specific anatomical entity; is a gland; part of adult; part of male reproductive system
Child terms with annotated genes: semen-secreting cell of the male accessory gland (22)
